Organism: Homo sapiens
Source: GenCC gene-disease validity submissions

Genes (1):
- BMPR1B (bone morphogenetic protein receptor type 1B): moderate (autosomal recessive, Ambry Genetics); strong (autosomal recessive, Labcorp Genetics (formerly Invitae)) PMID:14523231 PMID:15781876; strong (autosomal recessive, PanelApp Australia) PMID:14523231 PMID:15805157

Disease: acromesomelic dysplasia 3
Identifier: MONDO:0012274
